Disease: INTELLECTUAL DEVELOPMENTAL DISORDER WITH OR WITHOUT EPILEPSY OR CEREBELLAR ATAXIA
Species: Rattus norvegicus
Database: Rat Genome Database disease ontology annotations
Identifier: DOID:9009192
Synonyms: IDDECA; RORA-RELATED CONDITION; RORA-RELATED DISORDERS
Parent terms: is a intellectual disability
Evidence codes: ISO sequence orthology

Genes annotated directly (1):
- Rora (RAR-related orphan receptor A): ISO from OMIM; ISO from ClinVar PMID:25741868
